Organism: Drosophila melanogaster
Source: Alliance of Genome Resources curated wild-type expression

Genes expressed here (2):
- dsx (doublesex): (adult stage, in situ reporter) PMID:27855059
- elav (embryonic lethal abnormal vision): (adult stage, in situ reporter) PMID:27855059

Structure: hypoproct
The plate ventrally surrounding the anus in females (McQueen et al., 2022). It has an average of 19 sensilla of which four are large (McQueen et al., 2022). It arises from the segment 10 (anal) primordium in the female genital disc (McQueen et al., 2022).
Identifier: FBbt:00004834
Synonyms: female abdominal sternite 9; female lower anal plate; female subanal plate; female ventral anal plate
Parent terms: is a abdominal sternite; is a female-specific anatomical entity; part of female analia
